Organism: Candidozyma auris
Source: Gene Ontology annotations
Aspect: molecular function
Evidence codes: IEA electronic annotation

Genes annotated directly (1):
- B9J08_000949: enables, IEA

GO term: 2,4-dienoyl-CoA reductase (NADPH) activity
Catalysis of the reactions: a 4,5-saturated-(2E)-enoyl-CoA + NADP+ = a (2E,4E)-dienoyl-CoA + H+ + NADPH, and a (2E,4Z)-dienoyl-CoA + H+ + NADPH = a 4,5-saturated-(2E)-enoyl-CoA + NADP+.
Identifier: GO:0008670
Parent terms: is a oxidoreductase activity, acting on the CH-CH group of donors, NAD or NADP as acceptor
